GO term: negative regulation of microglial cell activation
Species: Xenopus tropicalis
Database: Gene Ontology annotations
Description: Any process that stops, prevents or reduces the frequency, rate or extent of microglial cell activation.
Identifier: GO:1903979
Synonyms: down regulation of microglial cell activation; down-regulation of microglial cell activation; downregulation of microglial cell activation
Parent terms: is a negative regulation of macrophage activation; is a negative regulation of neuroinflammatory response; is a regulation of microglial cell activation
Regulates: negatively regulates microglial cell activation
Aspect: biological process
Evidence codes: IBA biological aspect of ancestor

Genes annotated directly (1):
- cst7 (cystatin F): involved in, IBA
